Organism: Mus musculus
Source: miEAA, GO Annotations indirect mature

microRNAs (90):
mmu-let-7b-5p, mmu-miR-106a-5p, mmu-miR-122-5p, mmu-miR-124-3p, mmu-miR-125b-5p, mmu-miR-128-3p, mmu-miR-129-5p, mmu-miR-132-3p, mmu-miR-135a-5p, mmu-miR-136-5p, mmu-miR-145a-5p, mmu-miR-146a-3p, mmu-miR-146a-5p, mmu-miR-148a-3p, mmu-miR-148b-3p, mmu-miR-149-5p, mmu-miR-152-3p, mmu-miR-15a-5p, mmu-miR-16-5p, mmu-miR-17-5p, mmu-miR-181a-5p, mmu-miR-1897-5p, mmu-miR-1927, mmu-miR-1929-5p, mmu-miR-1930-5p,
mmu-miR-195a-5p, mmu-miR-199a-5p, mmu-miR-200b-3p, mmu-miR-208a-3p, mmu-miR-208b-3p, mmu-miR-20a-5p, mmu-miR-22-3p, mmu-miR-223-3p, mmu-miR-23a-3p, mmu-miR-23b-3p, mmu-miR-24-3p, mmu-miR-290a-5p, mmu-miR-292a-5p, mmu-miR-297a-5p, mmu-miR-302a-3p, mmu-miR-3065-5p, mmu-miR-3067-5p, mmu-miR-30e-5p, mmu-miR-324-3p, mmu-miR-329-3p, mmu-miR-3470b, mmu-miR-34a-5p, mmu-miR-34b-3p, mmu-miR-34b-5p, mmu-miR-3572-3p,
mmu-miR-362-3p, mmu-miR-362-5p, mmu-miR-377-3p, mmu-miR-425-5p, mmu-miR-449a-5p, mmu-miR-466f-3p, mmu-miR-466i-3p, mmu-miR-466m-3p, mmu-miR-466o-3p, mmu-miR-466q, mmu-miR-467f, mmu-miR-491-5p, mmu-miR-499-5p, mmu-miR-500-3p, mmu-miR-501-3p, mmu-miR-5101, mmu-miR-5119, mmu-miR-539-5p, mmu-miR-541-5p, mmu-miR-669c-3p, mmu-miR-669f-3p, mmu-miR-671-3p, mmu-miR-6715-3p, mmu-miR-677-5p, mmu-miR-692,
mmu-miR-6927-3p, mmu-miR-6945-3p, mmu-miR-6951-5p, mmu-miR-6997-3p, mmu-miR-7013-3p, mmu-miR-7026-5p, mmu-miR-7035-3p, mmu-miR-7042-3p, mmu-miR-706, mmu-miR-7217-5p, mmu-miR-7233-3p, mmu-miR-741-3p, mmu-miR-758-3p, mmu-miR-7648-5p, mmu-miR-7b-5p

microRNA set: positive regulation of G2/M transition of mitotic cell cycle (GO:0010971)
